Organism: Homo sapiens
Source: miEAA, NPInter precursor

microRNAs (2):
- hsa-mir-107
- hsa-mir-150

microRNA set: NONHSAG026188
